PHB2 (Saccharomyces cerevisiae): relations recorded in curated interaction databases

PHB2 interacts with AFG3 (IntAct/BioGRID) [PMID 16239145, 16429126]; GCN1 (IntAct) [PMID 16429126]; HMG1 (IntAct) [PMID 16429126]; MDN1 (IntAct) [PMID 16429126]; MIC10 (BioGRID) [PMID 21987634]; MIC12 (BioGRID) [PMID 21987634]; NAB2 (BioGRID) [PMID 19840948]; PEX14 (BioGRID) [PMID 22375831]; PIM1 (BioGRID) [PMID 20150421]; RPN1 (IntAct) [PMID 16429126]; SSA2 (IntAct) [PMID 16429126]; TIF1 (IntAct) [PMID 16429126]; TOM1 (BioGRID) [PMID 27552055].